GO term: beta-alanine:pyruvate transaminase activity
Species: Gallus gallus
Database: Gene Ontology annotations
Description: Catalysis of the reaction: L-alanine + 3-oxopropanoate = beta-alanine + pyruvate.
Identifier: GO:0016223
Synonyms: beta-alanine-pyruvate aminotransferase activity
Parent terms: is a amino acid transaminase activity
Aspect: molecular function
Evidence codes: IEA electronic annotation

Genes annotated directly (1):
- AGXT2 (alanine--glyoxylate aminotransferase 2): enables, IEA
